Adrenal Neoplasia
Homo sapiens, Enrichr library GeDiPNet 2023

Set type: genes associated with a disease
Resource: http://gedipnet.bicnirrh.res.in/

Genes (12):
CTNNB1 CDC42 PRKACA TSHR CDKN2A RB1 PTGS2 MEN1 GNRH1 GNAS GNRHR TP53
